Organism: Caenorhabditis elegans
Source: Alliance of Genome Resources disease annotations
Evidence codes: IEA electronic annotation

Associated genes (1):
- atad-3 (ATPase family AAA domain-containing protein 3): implicated via orthology, IEA based on ATAD3A (Hsa), bor (Dme)

Disease: Harel-Yoon syndrome
A syndrome that is characterized by delayed psychomotor development, intellectual disability, truncal hypotonia, spasticity, and peripheral neuropathy and that has material basis in heterozygous mutation in the ATAD3A gene on chromosome 1p36.
Identifier: DOID:0081395
Synonyms: HAYOS; Ocular anomalies-axonal neuropathy-developmental delay syndrome
Parent terms: is a autosomal dominant disease; is a autosomal recessive disease; is a intellectual disability; is a syndrome; is a peripheral nervous system disease; is a Neurodevelopmental Disorders; is a Psychomotor Disorders
